NONMMUG018463
Mus musculus, miEAA, NPInter mature

microRNAs (14):
- mmu-miR-7002-3p
- mmu-miR-5129-3p
- mmu-miR-218-5p
- mmu-miR-200c-3p
- mmu-miR-133b-3p
- mmu-miR-24-3p
- mmu-miR-6339
- mmu-miR-133c
- mmu-miR-429-3p
- mmu-miR-183-5p
- mmu-miR-302c-3p
- mmu-miR-193a-3p
- mmu-miR-22-3p
- mmu-miR-6369
